# GOBP_PHOSPHOLIPID_TRANSPORT

Organism: Homo sapiens
Source: MSigDB 2026.2.Hs, GO biological process

phospholipid transport

Members (117):
PITPNC1, ATG9A, STARD7, APOA1, ATP9A, ABCC1, OSBPL2, VAT1, XKR8, BLTP1, VPS13C, ABCG1, TMEM41B, XKR9, RPL36, ANO7, FASLG, TRPC5, ATP9B, OSBPL6, NPC2, SLC66A2, SCARB1, GLTP, ABCA3,
ATP8A1, PLSCR1, ATP10D, OSBPL5, VAPA, ABCA4, ATP8A2, ATP8B1, ATP8B3, ABCA1, ATP11C, CETP, MFSD2A, TIPE3, ABCA12, OSBPL11, XKR6, PITPNM2, ATP8B2, ANO5, PITPNM3, VPS13D, VAPB, SERINC5, PITPNM1,
TRIAP1, VDAC2, P2RX7, DBI, ANO4, APOC3, OSBPL9, OSBPL10, NME4, CLPTM1L, PITPNB, PLSCR4, ANO6, SCP2, APOC1, OSBPL8, SCARB2, APOA4, ESYT1, XKR4, XRCC4, STXBP1, TMEM63B, ANO9, XKR7,
PRELID3A, ANO3, APOC2, CDC50A, PLSCR2, ABCB4, PITPNA, APOE, ATP11B, CPTP, CDC50B, VMP1, GLTPD2, SERINC3, CERT1, PRELID1, ATP10B, PLTP, PRELID2, SPNS1, ATP8B4, ABCB1, PLEKHA8P1, PCTP, PLEKHA8,
PLSCR3, MTTP, ATP10A, OSBP, PLSCR5, PLA2G10, ABCA7, PRAP1, SERINC2, VPS13A, SYT1, ATP11A, APOA2, APOA5, ATG9B, LDLR, PRELID3B

Exact source: GO:0015914
